# medial part of r7B

Organism: Mus musculus (genes given as human orthologs)
Source: Harmonizome dataset Allen Brain Atlas Adult Mouse Brain Tissue Gene Expression Profiles
Set type: tissue
Association: gene-tissue associations by differential expression of gene across tissues
Measurement: gene expression by in situ hybridization

High expression (733):
NUP62 TMEM41B OR13A1 DNAJC5B ADAMTS10 PPP1R14B ISCU OR10J5 UBQLN3 TIMM10 ZNF639 MAP1LC3A TMPRSS7 NDUFA2 OFD1 KISS1 KCNJ8 TMEM54 WDR45 GIGYF2 TMX2 TAAR6 POT1 SLC50A1 RNF151
POP7 MUC20 EHMT1 OR2T6 PDCL3 ATP5MF NHLRC2 FIG4 PCNX3 PCDHGA2 HMMR FGGY MAP1LC3B TUT4 ZNF341 HOXD10 BAP1 IRAK1BP1 TMEM170A VAPB DPH7 XPNPEP2 GGCT VSTM4 AURKA
TSHZ2 FTSJ3 ALG2 PSMA8 ACAD8 LY86 LYSMD3 SLC6A18 HOXA4 TRAF3 CLIC5 COA3 MLLT11 ALG1 ATP5MC3 BTD MSTO1 AVL9 PNPO ESD PSMC3 MUS81 UTP3 CAMSAP3 PHB2
FADS3 CLYBL ZNF462 ACADS SGPP1 EMP2 TUBA3E RNF7 SLC38A5 PYCR2 MPP4 ZC2HC1C NDUFA8 GABRA6 OR51D1 LRMDA EXOG DNASE1 ANGPTL1 LETM1 MRPL13 FAM135A PDSS2 TMCO1 PARN
CATSPERD BABAM1 C8orf74 SLC71A1 PDCD6 NOP10 GTF3A MBTPS2 DYNC1LI2 GSR SPATA33 AWAT1 LONP2 ZCWPW1 ATP5MJ ZNF32 IPO4 PKDREJ H1-8 PLEKHM1 DDX1 SNCG MCM6 ATP8A2 STX19
PSMD5 IKBIP EPS15L1 SNX22 ANTKMT CCDC61 CLTC SLC10A5 FBXW8 CSTB FDPS EMD TEFM DCAF4 PASK VWA5B1 PSMD14 RNF166 DSC2 LRP2BP OASL TMEM17 APEH PIP4P2 MOCS2
METTL21C ARTN CIB2 MYDGF ARHGAP28 EIF3D SHOX2 MRPL46 TIGAR TMEM135 GUCY1A2 EGF C1QL4 FRRS1 THTPA SEMA4F HSP90AB1 DTD1 EIF2AK1 TMEM169 NCOA4 FHIT MCOLN1 TSPYL5 SNRPD2
SUDS3 COPS5 GPR45 PSMD12 METTL26 TSSC4 MIX23 XCL1 HSPA9 WDR1 LSM14B ELP3 POLDIP2 MYL12B MGST2 LPIN1 SPON2 OTOS SFN ACOT8 SRD5A3 CHP1 SACK1H ITPRIP SLC6A19
RUNX1 THUMPD2 GNGT1 CHURC1 PALB2 ATRAID EMILIN3 ANKRD28 DYNLT3 HCRTR2 TIMM22 FRS3 MANEA P4HTM FAU CDKN2B PNPLA7 B3GNT8 GREM2 MYH7 SNRNP35 KRTAP15-1 PDGFRL ANKRD55 MEPE
CCDC25 AGPAT3 TRMT112 MSMO1 FOLR2 NOX1 PRR9 NEDD1 HSPD1 FOXI1 SMAP2 HLX TRAPPC4 SGSM3 SDHB DYTN SNRPN GPR37 UPK1B TAS2R7 OR2C1 GNPNAT1 MAGEE1 SERPINA11 IFNGR1
RUFY4 ZC3H12C AICDA BPNT2 PRSS56 UPF3B LAX1 FARSB CCDC177 C9orf85 PRODH2 DNPEP KCNG2 NUDT12 TMEM273 GUK1 TMC1 ZC3H6 DGKE GPR82 PI4K2A APLP2 FUT4 PARPBP ADAMTSL2
CUL5 RNF115 ANKRD35 ADIPOR2 MMAA PDE6D ETNK2 SPOPL UBE3C NFAM1 COX7B ZC2HC1A DNAJB7 ARHGDIG GYG1 IRF7 IHO1 PAQR8 TOPBP1 GATAD1 PNRC1 ABCC2 COPB2 DENND5A CXCR1
MAP3K20 LMX1B SLCO3A1 CIMAP1D SLCO6A1 LNPK CABYR CKAP2L MICOS10 SGCD RFX6 CCDC124 COG4 JKAMP GORASP2 ACKR4 ZNF438 DAD1 SFRP4 ELAVL2 SELENOT SH2D7 PPIL1 PRDM14 RCC2
POF1B MAP2K7 PTPN18 VPREB3 ELF4 FBXO28 BDKRB2 M6PR CCDC54 PSMA7 DYNC1I1 ALX1 EIF1B MRPL4 GBX2 CERT1 BAZ2B ELOVL1 KLHDC8A ZFHX4 OR4Q3 LDLR CCNDBP1 MFSD12 COPS6
SMG6 EMC9 RRAGC KLHL15 PI4K2B GFRAL SPATC1L TNNI3K ALOX5 ACAT2 PKLR GTSE1 PSMA6 PADI1 TMF1 MOK CPSF2 SLC2A4 ENKUR PLXNA3 EMB OTOP1 UGCG VPS26B AP1G1
SLC25A31 CCDC127 NR0B2 ATP6V1A ACSL1 NUPR2 PHLPP2 LYG2 CHLSN KIF13B KCNA2 GCNT3 TRIM55 MAN1B1 MYBPHL PLCL1 EIF3F UMODL1 CLCN6 WRNIP1 HPS3 UBA3 PTDSS1 DAP3 STARD10
EPRS1 GJA8 TAS2R4 MOS EXTL2 TCEAL7 TMEM185A HAPLN2 MMP15 PLBD2 MTRFR OR52D1 ATP5PB BCL2L1 ZFP3 NT5C EXOC5 ZNF397 MPHOSPH8 NANOG AOC2 NKIRAS1 POLR2B RCBTB2 SNX6
YWHAH LONP1 UBE2V2 SMPDL3A PIGT ATP9B DNAL1 PAM16 C2CD4C TIMD4 NDUFAF2 CRH VDAC1 ACTB GHDC SNX19 ATP6V1E1 DENND3 DPYSL4 GAB3 FGFR2 ABRAXAS2 GNG11 WNT7A TVP23A
ZDHHC21 SC5D SCTR TAF11 NDUFS8 COX6B1 TAS2R41 MROH1 ERVFRD-1 PIF1 ZNF567 AQP5 DRG2 WARS1 ZFP2 PAPLN SLC25A17 NME5 ABCC5 BMPR2 MYOM3 MTREX PANK4 SNX5 CARMIL2
NAA60 PSME2 ZNRD2 TRAPPC5 ABHD10 CXCL3 PSMB2 SORD TRAF5 SUOX UFC1 SIGLEC8 SEPTIN7 LOC101929469 WDR18 LPAR3 PRMT7 PON3 SLA GRAMD2B MTHFR APC2 CTRL MAPK12 KLF8
SYDE2 EDIL3 CLASP1 CCNH NSUN6 TRAPPC8 SELENOI NIPA1 BIN3 SAMD15 KIF1A SACM1L VSNL1 KXD1 HAX1 RIT2 FSHR OR10C1 CAPZA1 NPHP4 ITGA11 USO1 MYRFL GFRA3 KCNA3
F7 GADD45A USP49 PSMB7 CD164 ADGRF4 UBXN11 TMEM255B PHB1 SEC24C TPT1 ARMC10 CNTLN ANO2 APCS NEURL4 PLK1 DNAH14 VAC14 SUCLG1 COPRS GMPS BEX3 PIN4 OLIG3
GPR139 SEPTIN4 COX16 CYB5B SULT4A1 KANSL2 ADAMTS6 LRRC8A PSMA5 IGF1 PLK3 IRAK3 MRPL19 ADCY3 OCIAD1 SRPRB BIVM MTOR SCNN1G BSCL2 SLC22A23 LRRC27 PUS3 CASP8AP2 MRPL39
TSSK3 PHF20 COPS3 SLC51A MCF2 SQLE NACA MAST4 TMEM50A TCFL5 OSR2 ATG12 MAFG BTNL9 STAU2 ARID1A MARCHF5 RAB29 SMU1 ACP6 CNMD TIGD4 ZNF217 DCTN4 ADAM23
HMOX1 ZFX LGR5 NHS MAB21L2 PPIP5K2 CRTAC1 EVA1B AMPD3 AQP9 MMEL1 TRAPPC3L ERMP1 HECW1 YAE1 FDFT1 PSENEN YARS1 NFKBIE ARMCX5 SLC5A1 RAB20 C10orf88 MRPS18A C1QTNF9B
IMMP2L TCP11L1 RAB9A MSH6 GPRIN2 CMTM4 ATP7A LDHD HEYL ACACA DALRD3 IMPG1 VEPH1 GYS1 TMEM250 MCM2 HMGB4 PLA2G12A PAG1 METAP1 SIK3 SPATS1 ASAH2 PRRG4 TRMT10B
PRPSAP1 YPEL5 HPS1 RASSF2 CYP51A1 ARHGAP42 ATP6V0A1 ZBTB33 CD300LG VAPA PGRMC2 GABPB2 AURKB MRPS28 SLC6A15 VDAC3 GAS2L1 COA4 SMIM12 PLA1A ATXN7L3 FKTN PRDM2 RGS1 RPS28
WNT2B CAPZA3 PPP2R2B GJB1 SCN10A PPP1R27 FZR1 ONECUT2 PPCS LEPROT CDCA4 WDR7 PAPSS2 TMPRSS11F FBLN7 ISOC1 FIGNL1 DCAF8 FAM170B ZNF208 FBXO27 MUM1 SGO2 ALLC EIF4EBP3
RFC3 OR2B11 TAF13 TPH2 CSNK1G2 IER3IP1 APLP1 REPS1 FGF19 FAM170A CDC42BPG BRCA2 AIF1 DNTTIP2 MRPL32 RUSC2 KCNC4 RAP2C HINT2 NEFL KLF7 MDC1 IDE EDEM1 WWP1
SEMA3B TADA2B YIF1A DBX2 IL17RC VSX2 ACLY SLC26A8

Low expression (683):
RAI2, RAB17, FOSB, FANCD2, TES, MOXD1, CHRNG, PLAT, ARHGAP45, HTRA4, IL18R1, LOC646862, CDC40, FGFBP1, THBS1, RAPGEFL1, AGPAT1, CLIC3, ARHGDIB, WIPI1, CIC, KCNIP3, MRC1, NME6, RFC2,
ST8SIA2, NARF, CCNB3, ENG, EMSY, U2AF2, XRCC1, PIGA, SMARCAD1, TP53I11, TRMT10C, CD2, PELP1, HIPK1, POFUT3, MTG2, IQGAP3, IL31RA, CERS6, DLGAP5, SCN5A, RNFT1, DCHS1, SSC5D, ZMAT1,
PLA2G2F, PALLD, CPPED1, CDHR5, SPMIP10, SIX2, SOX14, ANKRD26, CDX1, NHERF1, ZNF275, UNC13B, CXCR3, DRD3, CD37, THEM5, PRM3, CSN3, MPIG6B, MEF2A, ZC3H12D, COL23A1, HTRA3, KCNJ9, TMEM86A,
PLA2G3, DTX4, EIF4EBP1, RAD54L2, SUGP2, DMRT1, NEUROD2, HEBP1, INTS13, TPD52L3, CELF3, CLDN19, CBX4, TMIE, ZC3H12A, SMARCE1, TMEM150A, ANKRD53, PAQR3, PSMB8, CTPS2, WDR82, USP30, CHRND, SPMIP5,
MEF2D, ARMCX3, SLC23A1, HP, ZFAND3, C1QA, ESPNL, SUSD5, MAK16, NECAP2, RTBDN, C1RL, HVCN1, SYS1, MAD2L2, NUP107, SMTNL1, HS2ST1, ANGEL1, OCEL1, NAT14, RFX4, TCF4, LSM11, TBCCD1,
DIMT1, OLR1, LGALS3, FAM32A, MICAL2, PPP1R3C, SIGLEC10, POLR2D, TNFRSF1A, C16orf46, SLC3A1, SLC30A2, ZGPAT, ACOT9, PDXP, GFRA2, WNT10A, MAZ, SERPINE1, CPT1B, PROM2, ORC1, CDKN1B, PRSS16, CTDNEP1,
RSL24D1, LRRC2, ARAF, H2AZ2, EMILIN1, DNAJB5, MB21D2, TAS2R14, ZCCHC24, IGFBP5, EEPD1, SEC14L2, STXBP2, BAZ1B, LTBP4, ACE2, RBM12, ZNF445, FMOD, MAPK7, S100A8, DDX18, SIGLEC1, TRIM60, TRIL,
RAP2B, HNRNPDL, MRPL53, ANKRD45, INTS14, ETV2, ALG8, SLC39A4, EPS8L1, CCDC33, NT5E, PAX1, STK11, NUP35, SYT14, GAS7, CITED2, WFDC2, PCDHGA9, AGXT, ZNF335, PLEC, TDRD6, SEC22A, PDE7B,
LYSMD4, REV1, CASZ1, MSC, SEMA3F, MPP2, CTU1, MTCL1, PPP1R17, MORN4, RFC5, SYT6, CTXN1, CHP2, ISM1, ARL13B, KRT39, STK32B, ERRFI1, CNNM4, EXD2, RGL2, PDLIM5, IFRD1, CABP5,
LRRC32, EGR1, IL2RA, PLAU, OR1N2, KALRN, PCED1B, CARF, MMP13, LITAF, B9D1, ANKLE2, SPATA46, PHC3, NR4A3, ABHD13, FTSJ1, PLCH2, DTX2, PABPC5, MED30, QRFPR, GRM8, SLC19A3, PTPRB,
ACOT2, C1QC, KY, MMD, LILRA5, MYOG, C9orf78, AGBL5, ZNF436, YBX3, GATD1, CIDEA, CCDC159, GLOD4, GFI1, CLEC7A, TARDBP, SLC7A11, KCTD2, RNF141, TEX13A, RNF25, FBXL8, MAIP1, WDR45B,
PIGS, PCDH20, CSPG4, DNMT3L, TAGAP, RAB33A, CHTF8, TAL2, KIF24, NR1I2, GPR63, CYP27B1, HOXA10, SMIM24, FHIP1B, POGK, MINDY2, IL25, CTSE, SSTR4, CTDSPL2, NYX, ANPEP, TPK1, PRSS46P,
CDK5R2, CYSRT1, PSMC3IP, PRDM1, METTL25B, SPATA19, NEIL3, RCN3, CIB4, ZP2, SULT6B1, SIRT7, DOCK2, NCEH1, TIAM2, NKAPL, TIA1, NCAN, MINDY4, CENPE, BCAP29, ARFGAP1, FAM20A, SERPINF2, SHISA7,
SLC16A11, ZGRF1, OR56A4, NFE2, USP27X, EP300, SUGCT, SLC12A9, MNT, CDK7, TWSG1, LINGO3, MLPH, HLA-A, CARD6, FBXL20, ITM2A, DCLK1, SAXO6, PLPP6, RBM8A, IL23A, CENPN, ZMIZ1, FZD7,
ANKRD27, NEU3, NCF1, CD151, GTF2A1L, DGKH, PER2, RSF1, SETD3, SNX18, GAPDHS, CDC42BPA, EYA3, PRKCQ, OR13C8, NTN1, PREX1, KCTD11, CELF2, MAGI2, PITPNM2, MAPKAPK5, JPH2, VWA2, MRPL38,
EFNA2, SVEP1, PIK3R6, E2F7, MICOS13, TRIM40, DOCK6, SYNGAP1, MLIP, TWF1, NGEF, GFY, GDF6, CNPPD1, CASP3, PRKG1, MED25, SDC3, ASRGL1, SRRM4, ATXN1, GLI3, DNAJB8, SPC24, TAF6L,
PLXND1, PRKCG, PTPN13, WWTR1, PARP8, NGF, TOE1, CDNF, STAMBP, MIB2, GRIN2B, RSPH6A, CBFA2T3, TIMP3, CNKSR3, FLOT1, FAM47A, LRRC39, BICDL2, LRRC56, ST3GAL2, FCMR, CAPG, AGAP2, HENMT1,
FLNC, SIKE1, SERTM1, SIGLECL1, CWC27, C7, MOB1A, ZDHHC6, CD200R1L, LRRD1, TBX19, SPRY2, PPDPF, UGT3A1, SMYD5, MALT1, URI1, XYLB, ARK2C, MIMS2, CLEC4M, COL4A1, CHDH, SLC25A45, SYT1,
KLHL40, GPR33, SCAI, IRF2BP1, CDH26, IKZF3, AGBL3, MPRIP, DDX41, DYNLRB2, EIF2AK4, MST1R, SLC25A23, SHISA4, CCDC60, HDGFL3, MARK3, EOMES, PCDHGB5, B2M, ANKS1B, MATR3, PDK1, PIWIL1, ZCCHC7,
ICOS, FBH1, CADM1, USP44, SACK1A, SLC2A8, HYCC2, JPH4, MCMDC2, KCNK16, CDKL3, ARHGAP29, FBXO4, ACSS1, LRRC26, LALBA, TMEM121B, LRRC66, DNASE2B, SERPINA9, C9orf152, MBOAT2, ZBTB5, CDIN1, MORC1,
C11orf68, PDIA2, LACTB2, FAM133B, CD68, MPP3, ZBTB34, ITK, USP12, GPR162, CHL1, CFAP126, MRTFB, NCK1, CDX4, CIDEC, CCDC68, ZC3H18, STXBP5, EN2, TASOR, PRKAG3, PCED1A, PROS1, POLA2,
CHST4, ECHDC1, SPRR3, ABHD16B, GATB, LRIT1, AEBP2, KCTD13, SSH1, GPR39, SEZ6L, POLG2, SLC25A21, LHFPL4, GPR21, GGA1, ARHGAP23, GLTPD2, PHF3, ELAPOR1, CENPC, HNRNPM, METTL2A, CMKLR1, DAPP1,
DDO, RLN3, ZNF281, TTYH1, GAPT, ICAM2, FZD3, PHC1, WDR83, POMGNT1, MYNN, HOXC10, MCCC2, SELENOO, NSL1, RGS9, WDR41, TAF1C, KCNK18, PDYN, MAN2A2, DEPDC1, RO60, NXT1, ELK4,
BMPR1A, NEUROG3, TCN2, ARG2, BANP, LONRF3, MED16, ABCE1, MOSPD2, FAM131A, MPV17L2, ZNF777, MRI1, CTCF, OPTC, CENPH, LCN2, MTA2, CAPN10, CAP2, TIPE2, ITM2C, KIAA0232, BST1, CDK5R1,
RNF126, SOBP, BCLAF1, ALPK1, STX3, IL10, ARSJ, XPO1, CHRNA10, DUSP29, DMRTC2, PCDHGB4, FERD3L, MATCAP1, IRX3, H2BW2, DCLRE1A, PHF14, RAC1, C1QTNF4, SCAMP2, WBP11, PLPPR4, EYA1, LUZP2,
HLTF, PAX6, DENND1C, SASH1, ZMYND10, PIWIL2, PSORS1C2, BKGD, CYP4A22, CNOT2, AGER, TRIM17, CACNA1D, SEBOX, TET3, SPON1, DLG4, KCNS2, NRM, FRMD8, SPTBN4, PXMP2, PTPN23, SPPL2C, FEZF2,
BRWD3, IFNA4, ALX4, PTPN9, OSBPL11, GPR137C, ZNF518B, TMEM167B, CXCL17, CIMIP5, MYSM1, NNAT, SSTR1, CFAP90, CCR9, STXBP4, MOV10, CD38, NTN3, PARP6, BBIP1, NPEPPS, GLRA3, NPL, EPHB3,
TROAP, KCNV1, USP2, PARP2, ENPP1, TUBGCP2, VEGFA, TACC3
